Organism: Mus musculus
Source: CellMarker 2.0
Tissue: Alveolus
Condition: normal

Marker genes (9):
- Atf3 (activating transcription factor 3): experiment (PMID 34417156)
- Bmp4 (bone morphogenetic protein 4): experiment (PMID 34417156)
- Cdh16 (cadherin 16): experiment (PMID 34417156)
- Erbb3 (erb-b2 receptor tyrosine kinase 3): experiment (PMID 34417156)
- Fgf1 (fibroblast growth factor 1): experiment (PMID 34417156)
- Foxp2 (forkhead box P2): experiment (PMID 34417156)
- Gata6 (GATA binding protein 6): experiment (PMID 34417156)
- Klf9 (Kruppel-like transcription factor 9): experiment (PMID 34417156)
- Pard3 (par-3 family cell polarity regulator): experiment (PMID 34417156)

Cell type: Endothelial progenitor cell, Alveolus
Cell Ontology: CL:0002546
Papers: Single-cell transcriptomics reveals lasting changes in the lung cellular landscape into adulthood after neonatal hyperoxic exposure. Redox biology 2021 (PMID 34417156)
